eosinophil chemotaxis
Homo sapiens, Harmonizome dataset GO Biological Process Annotations 2023

The movement of an eosinophil in response to an external stimulus. (Gene Ontology, GO_0048245)

Link: http://amigo.geneontology.org/amigo/term/GO_0048245
Set type: biological process
Association: gene-biological process associations from curated gene annotations
Measurement: association by literature curation

Genes (25):
- CCL1 (C-C motif chemokine ligand 1)
- CCL11 (C-C motif chemokine ligand 11)
- CCL13 (C-C motif chemokine ligand 13)
- CCL14 (C-C motif chemokine ligand 14)
- CCL15 (C-C motif chemokine ligand 15)
- CCL16 (C-C motif chemokine ligand 16)
- CCL18 (C-C motif chemokine ligand 18)
- CCL2 (C-C motif chemokine ligand 2)
- CCL22 (C-C motif chemokine ligand 22)
- CCL23 (C-C motif chemokine ligand 23)
- CCL24 (C-C motif chemokine ligand 24)
- CCL25 (C-C motif chemokine ligand 25)
- CCL26 (C-C motif chemokine ligand 26)
- CCL3 (C-C motif chemokine ligand 3)
- CCL3L1 (C-C motif chemokine ligand 3 like 1)
- CCL4 (C-C motif chemokine ligand 4)
- CCL4L1 (C-C motif chemokine ligand 4 like 1)
- CCL5 (C-C motif chemokine ligand 5)
- CCL7 (C-C motif chemokine ligand 7)
- CCL8 (C-C motif chemokine ligand 8)
- CX3CL1 (C-X3-C motif chemokine ligand 1)
- LGALS3 (galectin 3)
- MEN1 (menin 1)
- XCL1 (X-C motif chemokine ligand 1)
- XCL2 (X-C motif chemokine ligand 2)
